# Acute Anterior Uveitis

Organism: Homo sapiens
Source: Harmonizome dataset DisGeNET Gene-Disease Associations
Set type: disease
Association: gene-disease associations curated from genetic association studies
Measurement: genetic association by data aggregation from genome-wide association and other genetic association studies

disease cluster belonging to disease group immune (Genetic Association Database)

Genes (80):
- IL17A (interleukin 17A)
- NFKB1 (nuclear factor kappa B subunit 1)
- CFB (complement factor B)
- PRDM6 (PR/SET domain 6)
- RUNX3 (RUNX family transcription factor 3)
- TNF (tumor necrosis factor)
- S100A8 (S100 calcium binding protein A8)
- SERPINA1 (serpin family A member 1)
- IL17D (interleukin 17D)
- TGFB2 (transforming growth factor beta 2)
- ACAD8 (acyl-CoA dehydrogenase family member 8)
- FLNB (filamin B)
- CRP (C-reactive protein)
- SAA1 (serum amyloid A1)
- IL27 (interleukin 27)
- MYD88 (MYD88 innate immune signal transduction adaptor)
- C4A (complement C4A (Chido/Rodgers blood group))
- SERPING1 (serpin family G member 1)
- CSF2 (colony stimulating factor 2)
- HLA-B (major histocompatibility complex, class I, B)
- SOD2 (superoxide dismutase 2)
- SOAT1 (sterol O-acyltransferase 1)
- IL38 (interleukin 38)
- C5 (complement C5)
- KIR3DL1 (killer cell immunoglobulin like receptor, three Ig domains and long cytoplasmic tail 1)
- IL23R (interleukin 23 receptor)
- HNRNPH3 (heterogeneous nuclear ribonucleoprotein H3)
- IRF5 (interferon regulatory factor 5)
- TLR4 (toll like receptor 4)
- PLXNA2 (plexin A2)
- CD59 (CD59 molecule (CD59 blood group))
- TNFSF15 (TNF superfamily member 15)
- STAT4 (signal transducer and activator of transcription 4)
- C4B_2 (complement component 4B (Chido/Rodgers blood group), copy 2)
- CXCL8 (C-X-C motif chemokine ligand 8)
- ERAP2 (endoplasmic reticulum aminopeptidase 2)
- CCL5 (C-C motif chemokine ligand 5)
- IL6 (interleukin 6)
- TLR2 (toll like receptor 2)
- RBM45 (RNA binding motif protein 45)
- PELI1 (pellino E3 ubiquitin protein ligase 1)
- C4B (complement C4B (Chido/Rodgers blood group))
- SAA2 (serum amyloid A2)
- IL37 (interleukin 37)
- CYP24A1 (cytochrome P450 family 24 subfamily A member 1)
- IL22 (interleukin 22)
- GHRH (growth hormone releasing hormone)
- IL10 (interleukin 10)
- IL1RAP (interleukin 1 receptor accessory protein)
- CFHR2 (complement factor H related 2)
- NXF1 (nuclear RNA export factor 1)
- HLA-A (major histocompatibility complex, class I, A)
- HLA-DRB1 (major histocompatibility complex, class II, DR beta 1)
- USO1 (USO1 vesicle transport factor)
- CD46 (CD46 molecule)
- PCLAF (PCNA clamp associated factor)
- BLTP1 (bridge-like lipid transfer protein family member 1)
- IL1B (interleukin 1 beta)
- MICA (MHC class I polypeptide-related sequence A)
- CTLA4 (cytotoxic T-lymphocyte associated protein 4)
- CFI (complement factor I)
- CFH (complement factor H)
- SEC14L2 (SEC14 like lipid binding 2)
- FOXO1 (forkhead box O1)
- CCL2 (C-C motif chemokine ligand 2)
- TRAF5 (TNF receptor associated factor 5)
- IL2 (interleukin 2)
- CYP27B1 (cytochrome P450 family 27 subfamily B member 1)
- ZNF154 (zinc finger protein 154)
- GATA3 (GATA binding protein 3)
- MPIG6B (megakaryocyte and platelet inhibitory receptor G6b)
- ERAP1 (endoplasmic reticulum aminopeptidase 1)
- PSMB9 (proteasome 20S subunit beta 9)
- ANTXR2 (ANTXR cell adhesion molecule 2)
- PRPF31 (pre-mRNA processing factor 31)
- IL17F (interleukin 17F)
- PTPN22 (protein tyrosine phosphatase non-receptor type 22)
- BTG3 (BTG anti-proliferation factor 3)
- GEM (GTP binding protein overexpressed in skeletal muscle)
- IL2RA (interleukin 2 receptor subunit alpha)

Link: https://www.disgenet.org/browser/0/1/0/C0701807
